Vaccinia virus Ankara 72.4k ankyrin repeat protein f1
Homo sapiens, Enrichr library Virus-Host PPI P-HIPSTer 2020

Set type: human proteins that interact, or are predicted to interact, with a virus or viral protein
Resource: http://phipster.org/

Genes (331):
A8MQB9, A8MYG8, ABTB1, ABTB2, ABTB3, ACAP1, ACAP2, ACAP3, ACBD6, AGAP1, AGAP11, AGAP2, AGAP3, AGAP4, AGAP5, AGAP7P, ANK1, ANK2, ANK3, ANKAR, ANKDD1A, ANKDD1B, ANKEF1, ANKFY1, ANKHD1,
ANKIB1, ANKK1, ANKLE1, ANKLE2, ANKMY1, ANKMY2, ANKRA2, ANKRD1, ANKRD10, ANKRD11, ANKRD12, ANKRD13A, ANKRD13B, ANKRD13C, ANKRD16, ANKRD17, ANKRD18A, ANKRD18B, ANKRD19P, ANKRD2, ANKRD20A1, ANKRD20A2P, ANKRD20A3P, ANKRD20A4P, ANKRD20A5P,
ANKRD20A8P, ANKRD22, ANKRD23, ANKRD24, ANKRD26, ANKRD26P1, ANKRD27, ANKRD28, ANKRD29, ANKRD30A, ANKRD30B, ANKRD30BL, ANKRD31, ANKRD33, ANKRD33B, ANKRD34A, ANKRD34B, ANKRD34C, ANKRD35, ANKRD36, ANKRD36B, ANKRD36C, ANKRD37, ANKRD39, ANKRD40,
ANKRD42, ANKRD44, ANKRD45, ANKRD46, ANKRD49, ANKRD50, ANKRD52, ANKRD53, ANKRD54, ANKRD55, ANKRD6, ANKRD60, ANKRD61, ANKRD62, ANKRD63, ANKRD65, ANKRD66, ANKRD7, ANKRD9, ANKS1A, ANKS1B, ANKS3, ANKS4B, ANKS6, ANKZF1,
APP, ASAP1, ASAP2, ASAP3, ASB1, ASB10, ASB11, ASB12, ASB13, ASB14, ASB15, ASB16, ASB18, ASB2, ASB3, ASB4, ASB5, ASB6, ASB7, ASB8, ASB9, ASPG, ASZ1, ATM, AURKA,
BAG3, BANK1, BARD1, BCL3, BCOR, BCORL1, BRCA1, CAMTA1, CAMTA2, CASKIN1, CASKIN2, CASP10, CASP3, CASP4, CASP5, CASP7, CASP8, CASP9, CBL, CCDC144BP, CCDC144CP, CDK1, CDK2, CDK20, CDK4,
CDK6, CDKN2A, CDKN2B, CDKN2C, CDKN2D, CLIP3, CLIP4, CLPB, CSNK1A1, CSNK1E, CTTNBP2, DAPK1, DGKI, DGKZ, DZANK1, EGFR, EHMT1, EHMT2, ELK3, EP300, ERBB2, ERBB3, ERBB4, ESPN, ESPNL,
ESR1, ETS2, EZR, FANK1, FEM1A, FEM1B, FEM1C, FN1, GABPA, GABPB1, GABPB2, GIT2, GLS, GLS2, GPANK1, GRB2, GRK5, GSK3B, HACE1, HECTD1, HSPA4, IBTK, IKBKB, ILK, INVS,
KANK1, KANK2, KANK3, KANK4, KIDINS220, KRIT1, LIMS2, LRRK1, MAPK1, MAPK14, MAPK3, MAPK8, MIB1, MIB2, MTPN, MYO16, NFKB1, NFKB2, NFKBIA, NFKBIB, NFKBID, NFKBIE, NFKBIL1, NFKBIZ, NLK,
NOTCH1, NOTCH2, NOTCH3, NOTCH4, NUDT12, OSBPL1A, OSTF1, PAK3, PHKG2, PLA2G6, PLK1, POTEA, POTEB, POTEB2, POTEC, POTED, POTEE, POTEF, POTEG, POTEH, POTEI, POTEJ, POTEM, PPP1R12A, PPP1R12B,
PPP1R12C, PPP1R13B, PPP1R13L, PPP1R16A, PPP1R16B, PPP1R27, PRICKLE1, PRICKLE2, PRKAA1, PRKACA, PRKCA, PSMC1, PSMD10, PXN, Q5SRD3, Q5T2P9, RAD23B, RAI14, RBPJ, RELA, RFXANK, RIPK4, RNASEL, SFN, SHANK1,
SHANK3, SLF1, SNCAIP, SOWAHB, SOWAHC, SOWAHD, SRC, STAT1, STAT3, SUMO1, SUMO2, TANC1, TANC2, TEX14, TNKS, TNKS2, TNNI3K, TONSL, TP53, TRANK1, TRIM28, TRPA1, TRPC1, TRPC4, TRPC5,
TRPC6, TRPC7, TRPV2, TRPV5, TRPV6, TUBA1A, TUBA1B, TUBA1C, TUBA3C, TUBA3E, TUBA4A, TUBA8, TUBB, TUBB2A, TUBB2B, TUBB4A, TUBB4B, TUBB6, TUBB8, UACA, UBC, UBD, USH1G, YWHAB, YWHAE,
YWHAG, YWHAH, YWHAQ, YWHAZ, ZDHHC13, ZDHHC17
